Regulator: Grhl1 (grainyhead like transcription factor 1)
Species: Mus musculus
Database: RegNetwork

Targets (7):
Tgs1 Rxra Ncoa3 Med1 Smarcd3 Ncoa6 Tbl1xr1
